Organism: Mus musculus (genes given as human orthologs)
Source: Harmonizome dataset MPO Gene-Phenotype Associations
Set type: phenotype
Association: gene-phenotype associations from phenotyping studies of knockout mice
Measurement: association by various assays depending on phenotype

Genes (20):
ALDH1A2, BAZ1B, CHD7, ECE1, EDN1, EDNRA, FOXC1, FOXC2, GBX2, HOXA3, KAT6A, LTBP1, MRTFB, NRP1, PLXND1, RDH10, RIPPLY3, SMAD7, TBX1, VEGFA

Set: abnormal fourth pharyngeal arch morphology
any structural anomaly of the fourth arch which contributes to development of the cartilage of the larynx, laryngeal, pharyngeal, and soft palate muscles, superior parathyroid gland, and C-cells of the thymus (Mammalian Phenotype Ontology, MP_0006340)
Link: http://www.informatics.jax.org/searches/Phat.cgi?id=MP:0006340
